Transcription factor: PCGF6 (polycomb group ring finger 6)
Species: Homo sapiens
Database: ChEA3 tissue library, liver
Content: genes co-expressed with the factor in samples of this tissue

Co-expressed genes (300):
LRRC40 RLIG1 PNPLA8 TMX1 TFAM ATF1 CAAP1 CARNMT1 SRFBP1 FASTKD3 EIF2S1 ASNSD1 ASF1A TRUB1 TAF5 UCHL5 NOL11 CHAC2 PIGK NOC3L CEP57L1 RNF138 NRBF2 RANBP6 CCDC126
EEF1AKMT2 UBR7 MCMBP NKIRAS1 ABHD17B SPRTN TEX30 PSMD12 C5orf22 RPAP3 COX11 TMEM126B MBLAC2 SELENOF ATG5 TFB2M ING3 RPP30 DDX20 PEX3 ZMPSTE24 ABRAXAS2 RNFT1 ZNF800 SDE2
ZNF367 THAP1 TRMT10C POLE3 KIAA1586 CLP1 COPS3 ABCE1 SIRT1 FBXO4 SHLD3 C1D ARMC1 WDR3 CNOT7 NIPSNAP3A CHUK UBE2G1 TXNDC9 POLR2M GPATCH11 POLR1F RWDD4 LRR1 TRNT1
KRR1 ANP32E SLC25A17 BCAS2 ZFAND6 TCEA1 LIN7C ARL5A LYPLA1 TAF1B KATNA1 NAP1L5 GTF2H3 MAK16 FYTTD1 BBS10 PLAA TMA16 MIER1 RMI1 ELAC1 SRSF10 CCDC59 HBS1L TAF9B
MKRN2 ENOX2 TTC32 PIBF1 HDIP1 ETFRF1 GCLM GTPBP8 GTF2B HPRT1 EXOC5 GPN3 CMTM6 PSMG1 RINT1 PPIL4 PPAT FXN ORC5 NIP7 DYNLT2 NEDD1 MED21 NUDCD1 GOLGA7
GLO1 TMEM126A POT1 PRMT3 ANAPC10 TRMT11 MMADHC THAP5 ZW10 ABCB7 PSMA5 ARV1 RSL24D1 FASTKD2 ADK MRPL19 NDUFAF4 CCNH ARMCX5 RFXAP ARL8B GTF2H1 MRPL32 ATP23 RO60
DERA PHOSPHO2 HAUS6 OXSM BCAP29 LIN54 MAGOHB CTBS ERI2 NUP54 PDIK1L RP11-366M4.11 RP11-80H18.3 EED SLC39A8 OPA1 MARCHF5 FAM114A2 BRIX1 PAQR3 RABL3 BTF3L4 PPP6C OGFOD1 ZBTB6
DLD ZWILCH TBK1 SIKE1 ECHDC1 AIRIM SNW1 RHOT1 GIN1 ETFA RPF2 VPS37A FBXO45 AASDH LTV1 RBM18 COIL HAUS1 GABPA PAK1IP1 ISCA1 VMA21 PCGF5 PYROXD1 RFC5
AL592183.1 LIN9 ABHD13 GLMN TBC1D15 NKRF DEK CEBPZ METTL25 PMPCB NUDT21 RFK SUZ12 DDX1 LZIC PAIP1 UPRT ACTR6 RPA2 NDUFA5 RSBN1 CUL1 SMIM30 TBC1D23 TSN
INTS2 CNTF SOCS4 SUMO1 TARS1 COQ3 RPF1 TTC27 DUSP11 MLH1 PP2D1 PCMT1 ACAP2 OSBPL8 ZNF639 SMNDC1 NOLC1 CNIH1 NDUFAF1 RAB5A CCDC43 TASP1 IFT74 DCUN1D1 DDX21
NCBP1 TMEM218 RRP15 MZT1 ZC3H15 FBXO5 AGPS PRMT6 MICU2 LRRCC1 MTMR6 ZFAND4 NUP35 PRIM1 FANCB RP2 MRPS30 RXFP1 RNGTT TMEM14C URB2 COMMD8 SLC25A40 SLC25A46 CDC7
POP1 DBF4 MRPL39 FOXN2 GART ERI1 CPED1 ASTE1 RPS3AP6 MYNN CEP20 LYSMD2 ZNF17 ISOC1 ADPRM ZNF420 PRPS2 MRPS10 SLC71A1 UTP18 UTP23 CYCS BORA PUS7 SEH1L
